GOBP_RENAL_PROTEIN_ABSORPTION
Mus musculus, MSigDB 2026.2.Mm, GO biological process

renal protein absorption

Exact source: GO:0097017

Members (12):
- Adipoq (adiponectin, C1Q and collagen domain containing)
- Amn (amnionless)
- Cd2ap (CD2-associated protein)
- Comt (catechol-O-methyltransferase)
- Ctns (cystinosis, nephropathic)
- Dab2 (disabled 2, mitogen-responsive phosphoprotein)
- Ednra (endothelin receptor type A)
- Fabp1 (fatty acid binding protein 1, liver)
- Gas6 (growth arrest specific 6)
- Gsn (gelsolin)
- Kirrel1 (kirre like nephrin family adhesion molecule 1)
- Rhpn1 (rhophilin, Rho GTPase binding protein 1)
